PMC7335061-41467 2020 17150 MOESM4 ESM.xlsx-Table S3-KLF4 Correlates KLF4
Homo sapiens, Enrichr library Rummagene transcription factors

Study: PMC7335061
Set type: gene sets mined from supplementary tables of open-access papers
Resource: https://rummagene.com/

Genes (399):
ADAMTS7, ADAMTSL2, ADAMTSL5, ADARB1, ADGRA2, ADGRD1, ADGRF5, AFF3, AJUBA, AKR1D1, ALDH1A3, ALG10, ALG10B, ALKAL2, ALPG, ALPI, ALPP, AMOTL2, AMZ1, ANKRD35, ANKS3, AP3D1, ARHGEF10, ARHGEF11, ARID1B,
ARID2, ASGR1, ATOH8, ATP10B, ATP13A1, ATP1A3, ATP2B3, ATP8B2, ATXN1, AUTS2, BAHD1, BBC3, BCL11A, BCL11B, BCL2L2, BCL7A, BEAN1, BEND3, BICD1, BMP4, C1R, CACNA1C, CASKIN2, CAV2, CAVIN1,
CCDC15, CCDC43, CCDC7, CCDC71L, CCND1, CCNJ, CD248, CDC42BPA, CDH4, CDH5, CDK5R1, CDK6, CDKN1C, CDKN2A, CDKN2B, CEP126, CHAMP1, CHORDC1, CLXN, CMTM4, COL25A1, COL9A1, COX18, CRB2, CRIM1,
CSMD1, CTIF, CUX1, CXADR, CXXC4, CYP1A1, CYTH3, DACH1, DBNDD1, DCHS2, DHH, DHX33, DISP2, DLEU7, DLGAP2, DLL4, DNAH5, DOCK4, DRD1, DSC2, DST, DUOX1, DUSP10, DUSP8, ECM2,
EEF1AKMT2, EFNB2, ELN, EML3, EMP1, EPN1, EPPK1, ERCC6, ERCC6L2, ESYT3, EXOSC7, EXTL1, F12, FAM221B, FAM229A, FASTKD1, FBXL12, FEZF1, FGD4, FGD6, FLRT1, FLT4, FNDC3B, FOXC2, FSD1L,
FZD4, FZD7, G3BP1, GALNT9, GALNTL6, GAS1, GAS2, GAS6, GDAP1, GFPT2, GINS3, GJA3, GLDN, GLI3, GNB4, GPC5, GPHN, GPR179, GPR20, GPR37L1, GRB7, GRWD1, GTPBP3, HAL, HDGFL3,
HES1, HIP1R, HIVEP3, HOMER1, HOXA10, HOXA3, HPS6, HRH3, ICA1L, ID1, IGFBP3, INO80D, IRAK1BP1, IRS1, IRX2, ITGA11, KATNAL1, KAZN, KBTBD7, KCNC4, KCNT2, KCTD12, KIAA1217, KIF26B, KIRREL1,
KLF9, KLHL28, KLHL34, KRT8, L3HYPDH, LAMB1, LDB3, LDLRAD4, LEKR1, LHX2, LIPT1, LMO4, LRFN1, LRP1, LRP3, LSAMP, LSM14B, LZTS2, LZTS3, MAML1, MAP3K11, MAPK12, MARCKS, MAST2, MC5R,
MCAM, MCCC2, MECOM, MECP2, MEX3A, MFRP, MGAT5B, MINAR1, MMP17, MMP28, MNT, MORN2, MSI2, MSL2, MT3, MTF2, MTTP, MTUS2, MYO1B, NAALAD2, NABP2, NACAD, NANOS1, NAP1L3, NCAPD3,
NDRG1, NECTIN3, NF1, NFE2L1, NOG, NOTCH3, NPEPPS, NR2F2, NUP42, NUPR1, ONECUT3, OSR1, P2RY6, P4HTM, PALM, PASK, PBX3, PCDH9, PCDHA4, PCDHB13, PCDHB8, PDE11A, PDIA2, PEX5L, PGRMC2,
PHF21B, PHF6, PHKA1, PHRF1, PIGP, PIGU, PIK3CG, PKDREJ, PKP3, PKP4, PLEKHG5, PLS3, PPP2R2A, PRDM8, PRKDC, PRND, PRRC1, PRRG3, PSD3, PTK7, PTPRS, PTX3, RAB11FIP4, RAB11FIP5, RAB34,
RANBP3, RAPGEF5, RBMX, REM2, RGS11, RGS12, RGS17, RGS5, RHOB, RIN2, RNF44, ROBO1, RP1, RREB1, RRS1, RSBN1, RUNX2, SALL3, SCAI, SCN11A, SCN7A, SCNN1A, SEC23A, SEMA4C, SEMA4G,
SETD1B, SGSM2, SH3PXD2B, SHANK2, SHH, SHOX2, SIAH3, SIPA1L3, SKIDA1, SKIL, SLC16A13, SLC1A7, SLC27A1, SLC35F5, SLC35G3, SLC35G4, SLC35G5, SLC35G6, SLC37A1, SLC5A10, SLC9D1, SLIT1, SLIT3, SLITRK5, SMAD6,
SNX18, SOCS4, SOX11, SOX9, SPAG1, SPSB1, SQLE, SREBF2, SUPT20H, SYCP3, SYDE1, TANC1, TCHH, TDG, TENM3, TENT5A, TESMIN, TFEB, THBD, THUMPD2, TLCD5, TLNRD1, TMEM169, TMEM201, TMEM229A,
TMEM260, TMEM33, TMEM67, TNKS, TNRC18, TP53INP2, TPBG, TPRN, TRERF1, TRIM62, TSC22D2, TSHZ1, TSHZ3, TSKU, TSPYL4, TTC28, TTC7B, TUSC1, TWIST1, UBE2E1, UBE2Q1, USP43, USP44, WASF3, WFIKKN1,
WIZ, WNT5A, WNT7B, YWHAG, ZBTB18, ZBTB38, ZBTB46, ZC3H4, ZCCHC24, ZCCHC3, ZDHHC14, ZDHHC8, ZIC5, ZMIZ1, ZNF319, ZNF407, ZNF423, ZNF462, ZNF516, ZNF697, ZNF704, ZNF740, ZNF880, ZSWIM4
